Curated gene-disease associations, Comparative Toxicogenomics Database
Organism: Homo sapiens

Exostoses, Multiple Hereditary: EXT1 (PMID 20080592, 23439489); EXT2 (PMID 23439489); PTPN11 (PMID 21533187)
Exudative Vitreoretinopathy 4: LRP5 (OMIM 601813)
Exudative Vitreoretinopathy 5: TSPAN12 (OMIM 613310)
Exudative vitreoretinopathy 1: FZD4 (OMIM 133780); LRP5 (OMIM 133780)
Eye Infections, Bacterial: CXCL8 (PMID 23661603); TLR2 (PMID 23661603)
Eye Injuries: MIR182 (PMID 27208084); MIR183 (PMID 27208084); MIR96 (PMID 27208084)
Eye Manifestations: APP (PMID 35247505)
Eye Neoplasms: KDR (PMID 35917945)
Eye Pain: POMC (PMID 4327920)
Eyelid Diseases: CSF2 (PMID 17075842); IFNG (PMID 17075842)
FACIAL DYSMORPHISM, IMMUNODEFICIENCY, LIVEDO, AND SHORT STATURE: POLE (OMIM 615139)
FACTOR V AND FACTOR VIII, COMBINED DEFICIENCY OF, 1: LMAN1 (OMIM 227300)
FACTOR V AND FACTOR VIII, COMBINED DEFICIENCY OF, 2: MCFD2 (OMIM 613625)
FANCONI ANEMIA, COMPLEMENTATION GROUP C: FANCC (OMIM 227645)
FANCONI ANEMIA, COMPLEMENTATION GROUP D2: FANCD2 (OMIM 227646)
FANCONI ANEMIA, COMPLEMENTATION GROUP E: FANCE (OMIM 600901)
FANCONI ANEMIA, COMPLEMENTATION GROUP F: FANCF (OMIM 603467)
FANCONI ANEMIA, COMPLEMENTATION GROUP G: FANCG (OMIM 614082)
FANCONI ANEMIA, COMPLEMENTATION GROUP L: FANCL (OMIM 614083)
FANCONI ANEMIA, COMPLEMENTATION GROUP O: RAD51C (OMIM 613390)
FANCONI ANEMIA, COMPLEMENTATION GROUP P: SLX4 (OMIM 613951)
FANCONI ANEMIA, COMPLEMENTATION GROUP Q: ERCC4 (OMIM 615272)
FANCONI ANEMIA, COMPLEMENTATION GROUP R: RAD51 (OMIM 617244)
FANCONI ANEMIA, COMPLEMENTATION GROUP T: UBE2T (OMIM 616435)
FANCONI ANEMIA, COMPLEMENTATION GROUP U: XRCC2 (OMIM 617247)
FANCONI ANEMIA, COMPLEMENTATION GROUP V: MAD2L2 (OMIM 617243)
FANCONI RENOTUBULAR SYNDROME 4 WITH MATURITY-ONSET DIABETES OF THE YOUNG: HNF4A (OMIM 616026)
FEBRILE SEIZURES, FAMILIAL, 11: CPA6 (OMIM 614418)
FEBRILE SEIZURES, FAMILIAL, 8: GABRG2 (OMIM 607681)
FETAL ENCASEMENT SYNDROME: CHUK (OMIM 613630)
FIBROMATOSIS, GINGIVAL, 1: SOS1 (OMIM 135300)
FIBROSIS OF EXTRAOCULAR MUSCLES, CONGENITAL, 5: COL25A1 (OMIM 616219)
FICOLIN 3 DEFICIENCY: FCN3 (OMIM 613860)
FRONTOTEMPORAL DEMENTIA 2: GRN (OMIM 607485)
FRONTOTEMPORAL DEMENTIA AND/OR AMYOTROPHIC LATERAL SCLEROSIS 1: C9ORF72 (OMIM 105550)
FRONTOTEMPORAL DEMENTIA AND/OR AMYOTROPHIC LATERAL SCLEROSIS 2: CHCHD10 (OMIM 615911)
FRONTOTEMPORAL DEMENTIA AND/OR AMYOTROPHIC LATERAL SCLEROSIS 3: SQSTM1 (OMIM 616437)
FRONTOTEMPORAL DEMENTIA AND/OR AMYOTROPHIC LATERAL SCLEROSIS 4: TBK1 (OMIM 616439)
FRONTOTEMPORAL DEMENTIA AND/OR AMYOTROPHIC LATERAL SCLEROSIS 6: VCP (OMIM 613954)
FRONTOTEMPORAL DEMENTIA AND/OR AMYOTROPHIC LATERAL SCLEROSIS 7: CHMP2B (OMIM 600795)
